Organism: Macaca mulatta
Source: Gene Ontology annotations
Aspect: molecular function
Evidence codes: IBA biological aspect of ancestor; IEA electronic annotation

Genes annotated directly (1):
- AADAC (arylacetamide deacetylase): enables, IBA; IEA

Genes annotated directly: enables, IEA (4):
ABHD2, LIPE, PNLIP, PNLIPRP2

GO term: diacylglycerol lipase activity
Catalysis of the reaction: a diacylglycerol + H2O = a fatty acid + a monoacylglycerol + H+.
Identifier: GO:0120516
Parent terms: is a lipase activity
